Organism: Mus musculus
Source: Gene Ontology annotations
Aspect: biological process
Evidence codes: IEA electronic annotation

Genes annotated directly (1):
- Nudcd3 (NudC domain containing 3): involved in, IEA

GO term: protein localization to pericentriolar material
A process in which a protein is transported to, or maintained in, a location within a pericentriolar material.
Identifier: GO:1905793
Synonyms: protein localisation in pericentriolar material; protein localisation to pericentriolar material; protein localization in pericentriolar material
Parent terms: is a protein localization to centrosome
